# 2-(3-amino-3-carboxypropyl)histidine synthase activity

Organism: Macaca mulatta
Source: Gene Ontology annotations
Aspect: molecular function
Evidence codes: IEA electronic annotation

Catalysis of the reaction S-adenosyl-L-methionine + L-histidine-[translation elongation factor 2] = S-methyl-5-thioadenosine + 2-[(3S)-3-amino-3-carboxypropyl]-L-histidine-[translation elongation factor 2].

Genes annotated directly (2):
- DPH2 (diphthamide biosynthesis 2): enables, IEA | contributes to, IEA
- DPH1 (diphthamide biosynthesis 1): enables, IEA

Identifier: GO:0090560
Parent terms: is a transferase activity, transferring alkyl or aryl (other than methyl) groups
